Organism: Gallus gallus
Source: Gene Ontology annotations
Aspect: molecular function
Evidence codes: IBA biological aspect of ancestor; IEA electronic annotation; ISS sequence or structural similarity

Genes annotated directly (5):
- CDK1 (cyclin dependent kinase 1): enables, IEA; ISS
- CDK12 (cyclin dependent kinase 12): enables, IEA; IBA
- CDK13 (cyclin dependent kinase 13): enables, IEA; IBA
- CDK7 (cyclin dependent kinase 7): enables, IEA; IBA
- CDK9 (cyclin dependent kinase 9): enables, IBA; IEA; ISS

Genes annotated directly: enables, IEA (5):
- CCNK (cyclin K)
- DYRK1A (dual specificity tyrosine phosphorylation regulated kinase 1A)
- CDC2L1 (cell division cycle 2-like 1 (PITSLRE proteins))
- MAPK3 (mitogen-activated protein kinase 3)
- CDK8 (cyclin dependent kinase 8)

GO term: RNA polymerase II CTD heptapeptide repeat kinase activity
Catalysis of the reaction: ATP + RNA polymerase II large subunit CTD heptapeptide repeat (consensus YSPTSPS) = ADP + H+ + phosphorylated RNA polymerase II.
Identifier: GO:0008353
Synonyms: RNA polymerase II carboxy-terminal domain kinase activity
Parent terms: is a protein serine/threonine kinase activity; is a RNA polymerase II CTD heptapeptide repeat modifying activity
Child terms with annotated genes: RNA polymerase II CTD heptapeptide repeat S5 kinase activity (1)
